Organism: Rattus norvegicus
Source: Gene Ontology annotations
Aspect: biological process
Evidence codes: IDA direct assay; IEA electronic annotation; ISO sequence orthology; ISS sequence or structural similarity

Genes annotated directly (5):
- Capn1 (calpain 1): involved in, ISS; ISO
- Capn3 (calpain 3): involved in, IDA PMID:18676612; IDA PMID:19144634; ISO
- Casp8 (caspase 8): involved in, ISS; ISO
- Tmprss11c (transmembrane protease, serine 11C): involved in, IEA; ISO
- Tmprss6 (transmembrane serine protease 6): involved in, IEA; ISO

Genes annotated directly: involved in, ISO (4):
Nlrp1a, Capn7, Adgrv1, Casp12

Further genes annotated to more specific terms (1):
Capn8

GO term: self proteolysis
The hydrolysis of proteins into smaller polypeptides and/or amino acids by cleavage of their own peptide bonds.
Identifier: GO:0097264
Synonyms: self-proteolysis
Parent terms: is a proteolysis
Child terms with annotated genes: sodium-dependent self proteolysis (1); calcium-dependent self proteolysis (2)
